# abolished re-entry into mitotic cell cycle after pheromone arrest

Organism: Schizosaccharomyces pombe
Source: PomBase single-locus phenotype annotations

A cellular process phenotype in which re-entry into the mitotic cell cycle after pheromone arrest does not occur.

Genes whose perturbation gives this phenotype (1):
- cdc2 (cyclin-dependent protein kinase Cdk1/Cdc2): cdc2-M26 (amino_acid_mutation, Not assayed or wild type, Flow cytometry data) PMID:9034336

Identifier: FYPO:0000556
Synonyms: absent recovery from pheromone-induced cell cycle arrest; re-entry into mitotic cell cycle after pheromone arrest abolished; recovery from pheromone-induced cell cycle arrest abolished
Parent terms: is a abnormal re-entry into mitotic cell cycle after pheromone arrest
